RP11-669N7.2
Homo sapiens, miEAA, NPInter mature

microRNAs (10):
hsa-miR-133b, hsa-miR-138-2-3p, hsa-miR-185-3p, hsa-miR-216a-3p, hsa-miR-299-3p, hsa-miR-371a-3p, hsa-miR-423-5p, hsa-miR-489-3p, hsa-miR-542-3p, hsa-miR-6866-3p
